Compound: PD083986
Species: Homo sapiens
Database: Probes & Drugs

Targets (4):
- CTSK (cathepsin K): biochemical pActivity 9.4
- CTSL (cathepsin L): biochemical pActivity 5.37
- CTSB (cathepsin B): biochemical pActivity 6.3
- CTSS (cathepsin S): biochemical pActivity 5.31
